# calmodulin binding

Organism: Mus musculus
Source: miEAA, miRPathDB GO Molecular function mature

microRNAs (1):
mmu-miR-3093-5p
